Organism: Homo sapiens
Source: ChEA3 tissue library, cervix
Content: genes co-expressed with the factor in samples of this tissue

Co-expressed genes (300):
RPL28, FHL3, BTBD2, CHERP, SAMD1, PPP6R1, PRKAR1B, CIZ1, FOXF2, SF3A2, EEFSEC, EEF2, ZNF358, C11orf24, SYDE1, ZNF865, TCF3, PRKCSH, ZYX, UBQLN4, RNF208, MACROD1, ELK1, ALDOA, SAMD10,
ATXN2L, AC005943.2, CCDC86, PIGT, CDC37, EPN1, AGPAT2, TSC22D4, ZNF768, PPDPF, GARIN5A, GNMT, RAVER1, RELA, ZNF784, PTPN23, PLIN3, BORCS8-MEF2B, PRR14, FKBP8, RPS28P7, SGTA, SPINDOC, RP11-565P22.6, FBRSL1,
UNC93B1, PLP2, NTS, MED25, MMP23B, SYVN1, PLD3, SRCAP, EMD, FOLR1, POM121C, PGLS, SEZ6L2, SERPINF2, MBD6, SETD1A, APEX2, RNF40, RUSF1, HSPBP1, FARSA, CARM1, IZUMO4, MEN1, RHOT1P1,
MISP, LTBP4, HLA-U, COL4A6, TEKTIP1, LRP5, ARAF, RPL18, VEGFB, ZNF395, HOXC10, NUS1P1, AC004057.1, RAD23A, MED12, SCAF1, HCG4B, SCAMP2, ZFPL1, TFE3, KIAA0319, FOXC1, C3, RASGEF1C, MAP1S,
BANF1P2, NXPE2, SRMS, TMEM221, DNAAF5, LY6K, ZNF653, ARID3C, C13orf42, IRAK1, HHLA1, DAP, SLC38A5, NFKBIL1, SF1, ZMIZ2, SLC19A1, BAG6, UPF1, SSTR5, RPL23AP42, HMGA1, DMTN, MEF2D, RASIP1,
CSPG5, POLD2, STXBP2, ZBTB12, KLK1, GNB2, MCRIP2P1, PHETA1, RPS2, B4GALT7, CRTC1, RPS2P5, GIT1, CYP2W1, SOX13, RAB11B, SLC25A6, ARRDC2, AC234582.1, FA2H, NOL3, DOHH, UROC1, RRAS, SAMD4B,
ELF4, HMG20B, NR1H2, ASPDH, MUC1, OTUD5, POLR2E, CLU, OSBP2, RAB40C, AC005077.14, ATF5, ZIC3, SRM, GMIP, SMARCA4, LOXL2, WBP1LP2, FGF17, SLX9, PRPF19, ALX1, PSCA, PPP4C, BCL9L,
GYS1, EIF3G, C8orf58, AL109927.1, TNFRSF1A, MATK, IRGC, RNF44, EVPLL, PANX2, BCKDK, R3HDM4, PRR12, AC018641.7, MPG, NOC4L, C1orf226, C1QL1, POM121, FCHO1, SORBS3, NCOR2, MYO1G, WFDC10B, CCDC124,
GRB10, ABCD1, PTPRH, CPTP, PIP5K1C, PRDX5, GDI1, UBASH3A, ZDHHC9, RP11-5A19.5, CDK5R2, CTD-2135J3.4, TAF4, MSLNL, CA9, PDE2A, FZD10, FXYD5, PPAN-P2RY11, RP13-128O4.3, SH2B2, TBC1D3C, ZNF672, RNPEPL1, PTOV1,
CCN5, CYBA, CRTC2, FXYD4, SF3B4, CTD-2318O12.1, MAFK, COPE, SBK3, TRIM29, C10orf90, RARA, HYI, CAPNS1, ITGA5, CACNG6, TCEA2, SH3GL1, RPL29, TBC1D9B, ZNF524, TFR2, ANKRD24, DYRK1B, GPX1,
SCNN1D, UBQLN4P1, KCNAB2, ADGRE5, GATAD2A, UBE2S, PFKP, BRD4, ZNF385A, PITPNM1, MGAT4B, ZNF787, CCDC187, NPRL3, BBLN, PKN1, TAF6, MEGF6, GATA2, EGLN3, ZNF579, RPS3, CTDNEP1, SLC27A3, BRPF3,
STX1A, B4GALT2, SEPTIN9, GAGE2E, TMEM164, SLC6A8, CREB3L3, GMEB2, CST3, RHOF, EIF4EBP1, DVL3, AC112497.1, DHX37, U2AF2, RP11-460E7.8, IL33R, UBAP2L, MAP3K10, FLOT2, CCDC97, ABCC3, SHKBP1, MFSD12, MT4

Transcription factor: WIZ (WIZ zinc finger)
